Compound: RO4509407-000
Species: Homo sapiens
Database: Probes & Drugs

Targets (5):
- CLK4 (CDC like kinase 4): inhibitor; biochemical pActivity 5.88
- CSNK2A1 (casein kinase 2 alpha 1): inhibitor; biochemical pActivity 6.21
- CSNK2A2 (casein kinase 2 alpha 2): inhibitor; biochemical pActivity 6.31
- CSNK2A3 (casein kinase 2 alpha 3): inhibitor; biochemical pActivity 6.21
- DYRK1A (dual specificity tyrosine phosphorylation regulated kinase 1A): inhibitor; biochemical pActivity 6.0
